Organism: Mus musculus
Source: miEAA, miRPathDB GO Biological process mature

microRNAs (5):
mmu-miR-1949, mmu-miR-126a-5p, mmu-miR-3058-5p, mmu-miR-27a-5p, mmu-miR-142a-5p

microRNA set: neuron projection development
